Organism: Homo sapiens
Source: ChEA3, GTEx co-expression library
Content: the 300 genes whose expression follows the factor's most closely across GTEx samples

Co-expressed genes (300):
ZNF177, ZFP28, CEP290, ZNF135, INTU, POGZ, GFOD3P, ZBED8, KCTD7, ATXN2, SLC25A27, DMTF1, ZNF638, MPHOSPH8, ZSCAN26, ZNF512, ZBTB4, TMEM8B, TRPC1, ZNF280D, KLHDC1, ZNF83, ZFP2, DTX3, ZNF793,
HEMK2, ZNF528, CPLANE1, BLTP1, BBS1, ZNF248, TTC28-AS1, PPP1CA, ARMCX4, ZNF514, GABPB2, ZSCAN18, DCUN1D4, CD27-AS1, ZDHHC17, KIDINS220, PHF2, SPIN1, KLF3-AS1, TTC14, PNISR, SMARCC2, ZNF780B, LINC02102, ZNF585A,
PHC1, NLGN2, INTS3, ZFP90, FAM228B, ANKS3, KPNA5, ZNF594, ZNF302, GPRASP1, MIR100HG, ZNF781, WDR55, HNRNPH3, KAT2A, CAPRIN2, NPHP3, CARF, RAD52, KIAA1328, CROCCP3, LCA5, CDC42BPA, MPDZ, CELF6,
WDR19, ZNF532, DUBR, PPP4C, ZNF585B, TBCK, CCDC66, ZRANB2, ZDHHC12, EZH1, VPS25, SLC35A2, ZMYND11, TMEM102, IFT81, SLC27A1, ABT1, ARPC2, ZNF37BP, EOLA2-DT, NINL, ZNF214, NUDT22, MPDU1, ZNF582-DT,
ADD1, CBX7, BRMS1, GPALPP1, PRORP, MELTF-AS1, MICAL3, ZNF767P, ZNF334, FAM66C, ZNF470, LYPLA2, ZNF577, DPP3, RABL2A, ZDHHC24, RBFADN, MLX, NEK9, SUPT7L, ZNF568, ZNF559, NFATC4, KCNQ1OT1, ZNF727,
CHIC1, LRCH3, PSME3, COX20, FRA10AC1, ZC3H12B, ADAMTS9-AS2, HECTD2, ZSCAN30, CTSF, IFT172, GPR173, LRCH2, TSC1, SPART, SOX12, LAS1L, TNRC6C, ZFP37, IFT38, JAM3, CRYZL1, VTI1A, APEX2, CLCN6,
PRELID1, BAK1, KRABD4, SRRM1, ZNF493, STX16, ZNF610, RRP36, KANSL1L, INTS11, NRBP2, COL16A1, SAFB2, SSBP2, ARHGEF25, TSPYL3, ZNF540, L3MBTL1, ZNF285, BICD1, THOC1, SGCE, ZNF436-AS1, KMT2A, PRELID3A,
ARMCX1, PCMTD2, AKT3, IFT46, ORMDL2, ZNF529, NOP10, ZFTA, HP1BP3, ZNF667-AS1, ING5, SNRPB, ZNF660, ZNF605, CEP126, EPM2AIP1, CYB561D2, ZNF599, ZNF607, PSMD13, ZNF483, RBFOX2, ABRACL, ZMAT1, IRAK1,
VAMP8, RTL5, ZNF404, RIMKLB, ZNF454, NFASC, TDRP, LUC7L3, ATN1, ARL10, FER, EIF5A, SLC50A1, SMG6, BBS9, APRT, ZBTB26, ZNF251, ZDHHC15, BAZ2B, TBC1D22A, ARPC3, MTFP1, ZFP14, AGO3,
DNAAF9, RALGAPA1, ARF6, SCAMP2, U2SURP, RPRD1A, PSMA5, MINDY2, RFC2, ZNF587B, HERC2, NUMBL, DDX28, CPSF6, ZNF615, TIA1, ZMYM3, KIAA1755, KIAA1614, ZNF732, EML5, SLC31A1, PMM2, MPRIP, ICA1L,
APPBP2, DDX17, CHP1, PCNP, SENP6, RPIA, MACROH2A1, COP1, TERF1, TNIP1, PYM1, IGIP, PAXBP1, TRMT10B, DIAPH1, GSTM2, NICN1, CAPZA1, POU6F1, TEN1, LZTS2, TJAP1, TRO, TOMM22, GEMIN7,
MRPS12, RBM4B, SPACA6, MAP2K3, UPF3A, CLP1, TLCD5, ARHGAP33, TNRC6A, ZC2HC1A, CDC42, NFIA, ZNF415, TRIM52, AP2S1, RBM5, RABL2B, MTRNR2L4, CEP44, HACE1, KCTD5, PTBP2, DCTPP1, SH3BP1, SENP7

Transcription factor: ZNF471 (zinc finger protein 471)
